# DNAJC9-AS1

Organism: Homo sapiens
Source: Enrichr library lncHUB lncRNA Co-Expression
Set type: genes whose expression correlates most with the named gene across public RNA-seq samples
Resource: https://amp.pharm.mssm.edu/lnchub/

Genes (100):
AARSD1, ARL6IP4, ATP5F1E, ATP5ME, ATP5MJ, ATP5MK, AURKAIP1, BRICD5, C11orf98, CCDC12, CCDC142, CFAP73, CHCHD1, COMMD4, COPS9, DNLZ, EDF1, ELOB, EMC6, EMC9, ENDOG, EXOSC1, FAM149B1, FAM174C, FSCN3,
GADD45GIP1, GEMIN6, HINT2, LAMTOR2, LBHD1, LENG1, LSMEM2, MGMT, MRPL12, MRPL20, MRPL23, MRPL27, MRPL28, MRPL41, MRPL52, MRPL53, MRPL54, MRPL55, MRPS16, MRPS26, MRPS34, MRPS9, MTG1, MYL5, MZT2B,
NAA38, NDUFA11, NDUFA13, NDUFA2, NDUFA3, NDUFAF8, NDUFB1, NDUFB10, NDUFB11, NDUFB8, NDUFS3, NDUFS6, NR2C2AP, OXLD1, PAM16, PAXX, PET100, PFDN6, PIH1D1, PMFBP1, PNKP, POP5, POP7, PSMG3, PTGES3L-AARSD1,
PYM1, RAD9A, RFXANK, ROMO1, RPP21, RPP25L, RPS19BP1, SAC3D1, SCAND1, SFXN4, SLIRP, SNRNP35, SNRPA, SSNA1, SURF2, THAP3, TIMM10, TIMM13, TIMM23, TMEM256, TXNL4A, UQCC3, UQCC6, ZNF593, ZNHIT2
